Organism: Mus musculus
Source: miEAA, miRTarBase mature

microRNAs (1):
- mmu-miR-9-5p

microRNA set: Cnrip1
